Organism: Saccharomyces cerevisiae
Source: TFLink, small- and large-scale evidence

Targets (19):
- AVT1 (Avt1p)
- BTN2 (Btn2p)
- CIT3 (citrate (Si)-synthase CIT3)
- ECM15 (Ecm15p)
- ERG26 (sterol-4-alpha-carboxylate 3-dehydrogenase (decarboxylating))
- GPP1 (glycerol-1-phosphatase GPP1)
- HXT1 (hexose transporter HXT1)
- IRC22 (Irc22p)
- LOC1 (Loc1p)
- MET14 (adenylyl-sulfate kinase)
- MRP4 (mitochondrial 37S ribosomal protein uS2m MRP4)
- NUP60 (FG-nucleoporin NUP60)
- OSH7 (oxysterol-binding protein related protein OSH7)
- PMP3 (Pmp3p)
- RIB7 (2,5-diamino-6-(ribosylamino)-4(3H)-pyrimidinone 5'-phosphate reductase)
- RRP6 (exosome nuclease subunit RRP6)
- SHU1 (Shu1p)
- SKG3 (Skg3p)
- TFC3 (transcription factor TFIIIC subunit TFC3)

Transcription factor: CBF2 (Cbf2p)
